germinal center formation
Gallus gallus, Gene Ontology annotations

The process in which germinal centers form. A germinal center is a specialized microenvironment formed when activated B cells enter lymphoid follicles. Germinal centers are the foci for B cell proliferation and somatic hypermutation.

Identifier: GO:0002467
Parent terms: is a adaptive immune response based on somatic recombination of immune receptors built from immunoglobulin superfamily domains; is a anatomical structure formation involved in morphogenesis
Aspect: biological process
Evidence codes: ISS sequence or structural similarity

Genes annotated directly (1):
- BCL6 (BCL6 transcription repressor): involved in, ISS PMID:12354385
